GO term: cellular response to forskolin
Species: Homo sapiens
Database: Gene Ontology annotations
Description: Any process that results in a change in state or activity of a cell (in terms of movement, secretion, enzyme production, gene expression, etc.) as a result of a forskolin stimulus.
Identifier: GO:1904322
Parent terms: is a cellular response to lipid; is a cellular response to alcohol; is a cellular response to ketone; is a response to forskolin
Aspect: biological process
Evidence codes: IDA direct assay; IEA electronic annotation; ISS sequence or structural similarity

Genes annotated directly (10):
- ADCY6 (adenylate cyclase 6): involved in, IDA PMID:17916776
- ADCY5 (adenylate cyclase 5): involved in, IDA PMID:15385642; IDA PMID:24700542
- ADCY3 (adenylate cyclase 3): involved in, ISS; IEA
- MIR342 (microRNA 342): involved in, IEA
- SLC5A5 (solute carrier family 5 member 5): involved in, IDA PMID:9329364
- AHR (aryl hydrocarbon receptor): involved in, IDA PMID:17329248
- PIM3 (Pim-3 proto-oncogene, serine/threonine kinase): involved in, IEA
- CREB1 (cAMP responsive element binding protein 1): involved in, IDA PMID:25644539
- RAP1A (RAP1A, member of RAS oncogene family): involved in, IEA
- CFTR (CF transmembrane conductance regulator): involved in, IDA PMID:15010471; IDA PMID:19621064

Genes annotated directly: involved in, ISS (4):
ADCY8 ADCY2 GNAI1 ADCY1

Complexes and other annotated entities (1):
- Hsa-Mir-342_pre stem-loop: involved in, IEA
